# regulation of cellular component size

Organism: Gallus gallus
Source: Gene Ontology annotations
Aspect: biological process
Evidence codes: IEA electronic annotation

A process that modulates the size of a cellular component.

Genes annotated directly (2):
- ADD1 (adducin 1): involved in, IEA
- SLIT2 (slit guidance ligand 2): involved in, IEA

Further genes annotated to more specific terms (152):
A0A8V1AH72, ABCB8, ABITRAM, ABL1, ACTN2, ADD2, ADD3, ALS2, ANO6, AQP1, AQP11, AQP12A, AQP4, ARF6, ARFGEF1, ARHGAP18, ARHGAP28, ARHGAP5, ARPC5, ARPC5L, ATP13A2, BAG4, BAIAP2, BAIAP2L1, BAIAP2L2,
BMPR2, C15orf62, CAPG, CAPZA1, CAPZA2, CAPZA3, CAPZB, CARMIL1, CAV3, CDC42EP1, CDC42EP2, CDC42EP3, CDC42EP4, CDH2, CDHR2, CLNS1A, CRACD, CTTN, CYFIP1, CYFIP2, CYRIA, DBN1, DBNL, DEPTOR, DIP2B,
DNAJC16, DSCAM, EFNA5, EPHA7, FAM49B, FCHSD1, FCHSD2, FER, FLII, GBA2, GNB3, GOLGA4, GPRC5B, GSN, HAX1, HCLS1, HIP1R, HP1BP3, HSPB1, ISLR, ISLR2, JUP, KANK1, KANK3, KANK4,
KCNMA1, LATS1, LIMA1, LMOD1, LMOD2, LMOD3, LOC107056280, LOC419677, LRRC8A, MAP2, MAP3K13, MSN, MTOR, MTPN, MYO3A, MYO3AL, MYO3B, NCK1, NCKAP1, NCKAP1L, NTN1, NTRK2, OLFM1, P2RX7, PAK3,
PDXP, PEX11A, PEX11B, PFN2, PFN3, PICALM, PLEK, PLEKHH2, PLXNA4, POU4F2, PRKCE, PRR16, PTK2B, PTPRS, RAB22A, RAP1GAP2, RLTPR, RPTOR, SCIN, SCT, SEMA3G, SEMA4D, SEMA7A, SH3BP1, SIN3A,
SLC12A1, SLC9A3R1, SPTB, SPTBN1, SPTBN2, SSH1, SSH2, SSH3, STK39, SVIL, SWAP70, TENM1, TMOD1, TMOD2, TMOD3, TMOD4, TRPV2, TWF1, TWF2, ULK1, ULK2, VASP, VIL1, VILL, VIM,
WNK1, ZFYVE27

Identifier: GO:0032535
Parent terms: is a cellular component organization; is a regulation of anatomical structure size
Child terms with annotated genes: regulation of cell size (55); regulation of autophagosome size (2); regulation of actin filament length (92); regulation of cell projection size (2); regulation of peroxisome size (2); regulation of nucleus size (1); regulation of vesicle size (3)
